Organism: Homo sapiens
Source: ChIP-Atlas target genes
Method: ChIP-seq peaks within 1 kb of the transcription start site, averaged over public experiments; at most 1,000 genes are listed

Genes ranked by mean peak score (1000):
LUC7L2, FMC1-LUC7L2, FMC1, EIF3B, SMAP2, ZFX, ATG10, UBE2I, FAM53C, CDC25C, ARIH1, PMVK, UFD1, CDC45, CHMP3, GPR137, RPL5, STAM, PSMG2, CEP76, TBCK, AIMP1, INO80D, UTP18, MRPS7,
MBTD1, GGA3, HSPA9, STAM2, CBX5, LRPPRC, SYVN1, SLC35E2A, ARHGEF5, ZNF335, DLD, NFYC, UQCRC2, DARS1, YWHAG, CDC27, ZNF207, RNF13, TP53I3, KAT5, FLCN, NSMAF, GTF2IRD2B, TIA1, FARSB,
ZNF429, ITSN2, AXDND1, TSG101, NFX1, DDX43, CASC3, ACYP2, LATS1, CACYBP, TM9SF4, RELB, POLR2H, COXFA4, CLCN2, TAF9, RAD17, AK6, CD164, SELENOF, HS2ST1, STK35, TSNAX, UFSP2, SEC62,
SEC61B, SCYL3, PSMA5, ALG2, IBTK, SLC35E2B, VCP, HCCS, TPP2, DDX59, BAG6, NDUFB1, CPSF2, WDR45B, RHBDD3, EWSR1, EXOSC5, ERAP1, BCKDHA, MMADHC, ACBD6, PURB, EPC1, S100A2, NDUFV2,
WDR27, C6orf120, BLCAP, BAZ2B, AFG1L, GDF5, EIF2S3, CEP250, TARDBP, PPIG, UBAP2, SOS1, PIK3C2A, WRAP53, TP53, ENSA, ZNF675, UNK, SLC9A8, KMT2E, MAGEA3, PHF20, CCNG1, USP16, WASF2,
RFFL, UFM1, S100A13, GRHPR, CHTOP, B3GALNT2, IREB2, INO80, PTDSS1, MTERF3, RPL6, PTPN11, PSMA1, TRAPPC3, MAP7D1, CYBA, PSMD1, CLTC, RPS14, COQ5, CCDC107, PSMD14, ATF7-NPFF, ATF7, COQ7,
BTF3, ANKRD17, SLC25A45, EPM2A, CWC25, MAGEA6, LYRM2, KHNYN, CBLN3, GNAL, THRAP3, SRSF11, ARHGEF35, TLK2, RPL21, PSMD11, FRAT1, DRC8, SMIM10L1, PRH1-TAS2R14, ZMPSTE24, REL, RBM7, C11orf71, ZNF672,
CDK12, SEC23B, ARFGEF2, TARBP2, SPPL2A, VAPB, COPB2, CKS2, BIRC3, UROS, BCCIP, ZNF529, SPATA17, PAK1IP1, GPATCH2, GOSR2, C6orf52, ADPRHL1, STAG2, PRORP, PPP2R3C, ZNF33A, SUGP1, RBBP5, MAU2,
DNAJC27, PLAA, IFT74, SMARCE1, PSMD4, VPS26C, PLD1, C21orf91, YIPF6, SOX6, NOCT, NCSTN, COPA, C11orf58, TESK1, LIG3, IFT70B, SDHAF2, LTV1, DUSP12, CPSF7, THAP9, SEC31A, OCIAD1, CDK16,
ANKRD40, UCHL3, COMMD6, TMEM217, TBC1D22B, KATNBL1, FBXW4, UBE2V2, TMEM167B, FAM227A, CBY1, BRAF, CNOT4, CUL1, SERBP1, SCAF8, MYNN, CHCHD5, PDCD6IP, OSTC, USP48, NCOA4, MAOA, AFF4, SDR39U1,
H6PD, C3orf86P, SOD2, WDR75, PFDN4, ZNF43, ZNF326, SUPV3L1, SLC3A2, RPL19, PES1, ZNF184, PTOV1, PPP5D1P, CALM3, TMEM140, DYNLT2, ERMARD, WDR4, ZNF280D, TMEM17, OARD1, NFYA, HPS5, H3C6,
GTF2H1, CUL5, NQO1, WDR33, MDM4, HSD17B12, ZNF576, FASTKD4, IRGQ, GRIPAP1, KNTC1, HNRNPA0, SLC36A4, ANKRD13A, ZBED8, WTAP, ZNF708, POLR1B, PARK7, HNRNPA3, TSLIG2, UPF2, DAZAP2, TM9SF3, RNF187,
NVL, MORF4L2, LAPTM4A, GOSR1, TMED10, PI4KB, CADM2, ZRANB2, ZNF644, GOLGB1, PPP2R5C, ERRFI1, STXBP3, ICE1, ZWILCH, RPL4, SART3, PRCP, ISCU, DDIAS, TBK1, SH3BP5L, RPAP2, GLMN, POM121C,
SP1, NUP85, KRT8, VARS1, TAF2, SNRNP35, NUP205, UBR2, RBM12, CPNE1, VWA7, ME1, F3, USP11, DDX6, TTI1, SLC35H1, RPRD1B, RABL3, GTF2E1, DPAGT1, ABHD16A, ZNF91, COX7A2L, LPP,
HIPK3, YEATS4, NEK1, CLINT1, GUF1, POLR3F, DZANK1, CIC, CD63, OXSM, NGLY1, KDM4C, FBXO27, JAK1, TIGD5, SPG11, SBF2, EEF1D, TADA3, MRPS33, MIA2, HADHB, HADHA, DPH6, ARPC4-TTLL3,
ARPC4, VDAC2, ABCD3, PHRF1, GTF3C2, SREK1IP1, CWC27, BTN3A2, SMC3, SLC26A1, HES4, DCTN1, BCL2L13, APPBP2, ZNF438, TFCP2, SYNCRIP, SENP6, ZNF736, VMA12, SEPTIN9, POLDIP2, MRPS18B, ACOT9, ZNF460,
THBS3, SKP1, RRN3, RAB9A, NMT1, MTX1, DCAKD, ZCCHC7, MAP3K20, GTF3C6, FBRS, CDON, ABLIM1, DNAJC2, BRD2, UBE2J1, CDIPT, ZDHHC5, NDEL1, DUS4L-BCAP29, DUS4L, COG5, ZBTB35, TSTD2, TBC1D17,
SUCLG2, SRSF10, RNF146, NCBP1, AKT1S1, PRDM10, NOP58, DPY19L3, CDC16, BZW1, THUMPD3, PRR3, LSR, GNL1, ASH1L, STRAP, IPO13, IFT52, HLCS, RIF1, MAFG, ZZZ3, MAT2A, SRD5A1, SPATC1L,
RBM18, PUS10, PHTF1, PEX13, MRRF, GET3, FNDC3B, DYNC1LI2, PNO1, IBA57, ERCC1, DDX42, CCDC47, SPATA1, PPP1R11, MARCHF7, GNG5, FBXO38, VPS45, RIOK2, ESYT2, ATG16L2, WAC, SUPT3H, IL6ST,
CD2AP, ZFC3H1, TRIM52, THAP2, PRKRA, PJVK, EIF3J, CSDE1, COA6, ACAT2, SLC17A5, SIRT2, NFKBIB, CYP51A1, FBXO33, DDX21, ZNF780A, ZNF518A, TTC32, PHC3, CWC22, COX18, CHKA, CALCOCO2, TOR1AIP1,
TMEM18, TCP11L2, SEPTIN2, HDLBP, AP3S2, PPP2R5B, PCBP1, ORC2, KCMF1, CASD1, CAPZA2, ZC3H11A, ZBTB25, ZBTB1, MYL12B, HECTD1, DDX39B, PIGO, KIF5B, AASDH, TMLHE, SPRY3, SLC35A3, PPOX, NARF,
CXCL2, TMA16, SMNDC1, DENND3, C2orf42, OXR1, MRPL48, GPD2, RIOK1, NFKB1, SLC71A1, HDAC9, CAGE1, APEH, XIAP, RBKS, PMS2, BECN1, BAGE4, BAGE3, BAGE, BABAM2, AIMP2, ZDHHC17, TRIP12,
FBXO36, C1RL, BNIP2, VPS13B, TM9SF1, ANXA7, ACBD3, SPATA2, RCCD1, ELP5, EFTUD2, CTDNEP1, DNAAF19, RALY, FAIM, SRP9, RBM33, PSMD12, NCOA6, MRPL45, ESCO1, CD109, USPL1, THAP5, SENP2,
MATR3, MAGOHB, HMGB1, DNAJB9, CTBS, ALDH4A1, ZFP91, YY1AP1, RAB28, LPXN, INO80C, TSLIG3A, DAP3, CXADR, COPG1, CENPN, ZNF41, URGCP, SUCLG1, STX7, DCAF8, XPNPEP3, TP53BP2, ST13, PDXDC1,
VAPA, PCNP, ISG20, RWDD2A, PKN2, PIK3R3, PGM3, PDHX, CNBP, APIP, CTH, ACADM, UBXN4, RABGGTB, GORAB, EED, BCL6, ANAPC7, UBE2R2, MIER1, CCPG1, PIERCE2, ADAM17, TSTD3P, SUPT7L,
SLC4A1AP, SELENOW, RNF38, NT5C3A, MAP3K2, IMPA2, GK, ENO1, DUSP3, REPIN1, KMT2D, ABI1, TRMT1L, SWT1, SMG7, STX16, ST7L, SENP1, RPN2, RNFT1, PFKM, MROH8, RUMY3, DPP8, CAPZA1,
ATP5MC2, XBP1, SEC22C, PSENEN, NKTR, MLLT10, MED1, LRRC37A3, HNMT, HBP1, GBE1, ALDH16A1, SERPINB8, NFE2L1, COQ10B, IFT70A, SUGCT, MPLKIP, INTS13, FGFR1OP2, ELAPOR2, TMEM91, SIRT5, LSM5, CEP350,
B9D2, AXL, AVL9, TTC3, TNIP1, RC3H2, PNPLA8, PIGP, DNM1L, RPS27A, HDAC5, FHIP2A, EAPP, CLHC1, VRK2, NAA25, MBTPS2, IL32, HENMT1, EDC3, DCDC2, COPS4, CLCN3, AP3M1, ANXA4,
ADK, VASP, UBAP1, ZC3H15, TMEM138, SRSF6, HEXIM2, HERC4, GCLM, CYB561A3, ZNF790, ZC3H6, YAF2, URGCP-MRPS24, DAGLB, SKIC8, SMAP1, SLC35B1, PNKD, UFC1, SKIDA1, SEC24C, DTD2, ARAF, ZNF425,
ZNF398, SZRD1, SNRPG, TRPC4AP, SS18, PHYH, NCDN, KIAA0319L, ZNF532, UPP1, NOL8, MAPKAPK5, H4C8, FASTKD2, ETF1, DIS3L, CENPP, PPIL3, NIF3L1, H4C15, H4C14, EIF4H, CBLL1, PEX39, ZNF566,
ZBTB21, GNE, TTC8, TRIM39, TMEM258, TCERG1, RTKN, PSMG1, FEN1, USP36, SEPTIN7, PSME3, NR4A2, H4C1, H3C1, FAM20B, F11R, SF3B1, PRPF40A, PHF5A, COX20, BCAP29, ARL6IP6, ACO2, YES1,
RASGRP3, NDUFB3, HYCC2, COPS5, COMMD1, CCT4, ARL14EP, ZNF100, TMBIM4, RPS27L, RPL22L1, ZUP1, TBCA, MIGA1, EXD2, ZNF524, PRMT9, MRPL1, LOC100289561, HOXC6, HOXC4, FIZ1, SMIM15, SLC51B, GABPA,
DUSP16, DMTF1, C1orf174, ATP5PF, TAOK1, SLC35A4, PPP1CB, GPBP1, DCP1A, CNPY2, APBB3, RRAS, PSMA4, MYO6, MCUR1, EZH1, COX5A, CCDC38, BRPF3, AMDHD1, PM20D2, NR1H2, MIB2, CAP1, ARPP19,
USP37, SPOP, MTBP, MRPL13, KLHL27, FANCF, CNOT9, TCAIM, SLC5A6, PHKB, PEF1, MKLN1, ITFG1, GART, CYP1A1, BLOC1S6, ATRAID, ACTR2, RNF128, FBXW11, BIRC2, AP1AR, TNPO3, RNH1, PTCD3,
POLR1A, PCIF1, KLHL15, GMCL1, C19orf12, TTC39C, TMEM267, RECQL, PSMB1, PAN2, KIF27, GOLT1B, C11orf65, ZNF627, TOMM70, PCMTD1, NSRP1, NCOA7, LNP1, FBXO17, CAND1, ZCWPW1, SRGAP2B, MEPCE, MEF2D,
RUMY4, CREB3L2, ZFP36L1, ZBTB6, SMC2, MGAT1, LOC102724770, KRCC1, DGCR6, CAVIN2, RLF, RABGEF1, RAB2A, PTBP2, PPIL1, LAMTOR5, ICE2, HEXA, GAB2, TXNL1, NAA50, LGALS8, IMPA1, ATP6V1A, RNF103,
KLF6, CCDC174, WDR13, SHISA5, POM121, LUC7L3, HDAC6, GPANK1, FKBP9, FHIP1B, CSNK2B, PCID2, PCBD2, MORF4L1, MANBAL, HSPA13, EVI5, CUL4A, CCDC28A, ARL4A, ZNF655, SS18L2, SLC25A32, SLC20A2, PRKCI,
EMC2, DCAF13, TMEM242, TMED1, TCP11L1, RUSF1, HNRNPH2, CARD8, ATG101, ZDHHC6, VTI1A, TRMO, SPATA6L, PLPP6, NR1D2, NKIRAS1, GPSM3, GALK2, CYREN, CTPS1, ATP5MF-PTCD1, ATP5MF, ANGEL2, ZNF687, TMEM260,
RPS23, PDE7A, DHRS12, ATP6AP1L, WDR81, TRAPPC2, OFD1, ROMO1, RNASEK, NUDCD3, NFS1, MRPS11, MRPL46, LYRM4, GNPNAT1, GABARAPL1, FARS2, ZNF638, ZNF383, SCAF11, RPL41, RINT1, PDIA3, PAK2, KDM5C,
GLYCTK, CNTN1, UBE2Z, TVP23B, RAC1, PRRC1, NIPSNAP2, MTIF3, ZNF257, TRIQK, SRSF3, SMAD2, RPL7, RDH10, OXSR1, OPTN, MRPL15, JARID2, CLN5, CCDC3, CASP8, BET1, TUBD1, TDG, SNUPN

Factor: BHLHE41 (basic helix-loop-helix family member e41)
